Organism: Mus musculus
Source: Gene Ontology annotations
Aspect: biological process
Evidence codes: IBA biological aspect of ancestor; IDA direct assay; IEA electronic annotation; IMP mutant phenotype; ISO sequence orthology; ISS sequence or structural similarity; TAS traceable author statement

Genes annotated directly (48):
- Ccdc28a (coiled-coil domain containing 28A): acts upstream of or within, IMP (occurs in sperm) PMID:38597936
- Rab1a (RAB1A, member RAS oncogene family): involved in, ISS
- Garin3 (golgi associated RAB2 interactor 3): acts upstream of or within, IMP PMID:38935810
- Tmprss12 (transmembrane (C-terminal) protease, serine 12): involved in, IMP PMID:35547804
- Vps13b (vacuolar protein sorting 13B): involved in, IMP PMID:31218450
- Chn2 (chimerin 2): involved in, IBA
- Actl7a (actin-like 7a): involved in, IMP PMID:32923619; IMP PMID:36734600
- Ccdc38 (coiled-coil domain containing 38): involved in, IMP PMID:37709195
- Poc1b (POC1 centriolar protein B): acts upstream of or within, IMP PMID:30298696; IMP PMID:37070736
- Pfn4 (profilin family, member 4): involved in, IMP PMID:35950913
- Acrbp (proacrosin binding protein): involved in, IMP PMID:27303034
- Cylc1 (cylicin, basic protein of sperm head cytoskeleton 1): acts upstream of or within, IMP PMID:38573307; ISS PMID:38013430 | involved in, ISO
- Pafah1b1 (platelet-activating factor acetylhydrolase, isoform 1b, subunit 1): acts upstream of or within, IMP PMID:13129914
- Izumo3 (IZUMO family member 3): involved in, IMP PMID:34114279
- Cep70 (centrosomal protein 70): acts upstream of or within, IMP PMID:33980814
- Cep78 (centrosomal protein 78): acts upstream of or within, IMP PMID:39747485
- Tbpl1 (TATA box binding protein-like 1): acts upstream of or within, IMP PMID:11861477
- Eqtn: acts upstream of or within, TAS (occurs in testis) PMID:18689890
- Agfg1 (ArfGAP with FG repeats 1): acts upstream of or within, IMP PMID:11711676; IMP PMID:14724135 | involved in, IBA
- Mfsd6l (major facilitator superfamily domain containing 6-like): acts upstream of or within, IMP PMID:38909778
- Pla2g3 (phospholipase A2, group III): acts upstream of or within, IMP (occurs in spermatid) PMID:20424323
- Ccdc136 (coiled-coil domain containing 136): involved in, IMP PMID:27076447; IBA
- Garin1a (golgi associated RAB2 interactor 1A): involved in, IMP (occurs in flagellated sperm cell) PMID:34714330
- Spaca1: acts upstream of or within, IMP (occurs in sperm) PMID:22949614 | involved in, IBA
- Pln (phospholamban): involved in, IDA (occurs in spermatid) PMID:30733280
- Cfap65 (cilia and flagella associated protein 65): involved in, IMP PMID:34231842
- Pdcl2 (phosducin-like 2): acts upstream of or within, IMP (occurs in male germ cell; occurs in testis) PMID:36278277 | involved in, IMP PMID:36278277
- Ccdc42 (coiled-coil domain containing 42): acts upstream of or within, IMP (occurs in spermatid) PMID:26945718
- Zpbp2 (zona pellucida binding protein 2): acts upstream of or within, IMP PMID:17664285 | involved in, IBA
- Garin1b (golgi associated RAB2 interactor 1B): involved in, IMP (occurs in flagellated sperm cell) PMID:34714330
- Cylc2 (cylicin, basic protein of sperm head cytoskeleton 2): acts upstream of or within, ISS PMID:38013430 | involved in, IDA PMID:38013430
- Slc9a8 (solute carrier family 9 (sodium/hydrogen exchanger), member 8): involved in, IMP PMID:28476888
- Fsip1 (fibrous sheath-interacting protein 1): acts upstream of or within, IMP PMID:33901807
- Sppl2c (signal peptide peptidase 2C): involved in, IDA (occurs in spermatid) PMID:30733280; IDA PMID:30733281
- Rfx2 (regulatory factor X, 2 (influences HLA class II expression)): involved in, IMP PMID:26162102
- Actl9 (actin-like 9): involved in, IMP PMID:33626338; IEA; ISO
- Agfg2 (ArfGAP with FG repeats 2): involved in, IBA
- Mycbpap (MYCBP associated protein): involved in, IMP PMID:39704931
- Zpbp (zona pellucida binding protein): acts upstream of or within, IMP PMID:17664285 | involved in, IBA
- Nectin2 (nectin cell adhesion molecule 2): acts upstream of or within, IMP (occurs in sperm) PMID:10733589
- AU040320 (expressed sequence AU040320): acts upstream of or within, IMP (occurs in spermatid) PMID:29991750
- Dcaf17 (DDB1 and CUL4 associated factor 17): acts upstream of or within, IMP PMID:29907856
- Sec23ip (Sec23 interacting protein): acts upstream of or within, IMP (occurs in spermatid) PMID:21640725
- Fam209 (family with sequence similarity 209): involved in, IMP PMID:34471926
- Spink2 (serine peptidase inhibitor, Kazal type 2): involved in, IMP PMID:28554943
- Slc72a1 (solute carrier family 71 member 1): acts upstream of or within, IMP PMID:27107036
- Tbc1d20 (TBC1 domain family, member 20): acts upstream of or within, IMP PMID:24239381
- Tmf1 (TATA element modulatory factor 1): acts upstream of or within, IMP (occurs in spermatid) PMID:20691678

Further genes annotated to more specific terms (1):
- Sox30 (SRY (sex determining region Y)-box 30)

GO term: acrosome assembly
The formation of the acrosome from the spermatid Golgi.
Identifier: GO:0001675
Synonyms: acrosome formation
Parent terms: is a developmental process involved in reproduction; is a cellular component assembly involved in morphogenesis; is a cellular process involved in reproduction in multicellular organism; is a secretory granule organization; is a organelle assembly; part of spermatid development
Child terms with annotated genes: proacrosomal vesicle fusion (2)
